Pelizaeus-Merzbacher disease
Homo sapiens, Enrichr library Rare Diseases GeneRIF Gene Lists

Set type: genes associated with a disease
Resource: https://www.ncbi.nlm.nih.gov/gene/about-generif

Genes (24):
SMC1A, RAVER2, NIPBL, PLP1, ATRN, ARSA, OLIG2, GJA3, AIMP1, HSPD1, OLIG1, GJC2, LMNB1, POU2F1, SLC16A2, GPM6B, ZNF202, GJA1, HYCC1, GJB1, RARS1, NEFL, MBP, MAG
